# ZBTB10 (zinc finger and BTB domain containing 10)

Organism: Homo sapiens
Source: ChEA3 tissue library, innate immunity
Content: genes co-expressed with the factor in samples of this tissue

Co-expressed genes (300):
ZBTB5, ZXDB, TSC22D2, SUCO, FRS2, GPBP1, MTMR9, FAM76B, DYRK1A, USP42, WDR48, MAP4K4, HSPA13, SMARCA5, MAP4K5, MAPK8, DMTF1, MOB1B, SAMD8, ZBTB18, MIER3, RNF11, CHML, FMR1, ARID4B,
ZNF326, PTP4A1, CDKN1B, RAB21, PDE4D, ITGB8, HDIP1, ZRANB1, B4GALT4, RAB12, KRAS, POU2F1, DDIT4, DUSP16, SESTD1, DDX6, IFFO2, KAT6A, RBMXL1, UBXN2A, SEMA3A, BMPR2, LONRF1, SETBP1, LDLRAD4,
NEDD4L, AK4, NKAPD1, GAB1, DHX36, SENP2, UBN2, KLF12, RUFY3, ZNF618, AKT3, FBXO11, AZIN1, PRKCI, SESN3, PHF2, PPM1B, UNC5C, CHD6, BRWD3, TXNDC16, RP11-437B10.1, TMEM170A, SRSF12, GRIP1,
YTHDC1, AFF3, CCDC82, RIMKLB, RSBN1, DIPK2A, OGA, WASL, VAV2, CCDC85C, EPM2AIP1, LHFPL6, HAPSTR1, CPEB2, CDC42EP4, TENT4A, KAT2B, KMT2A, TCF20, KLHL28, ASAP2, TTBK2, GOLGA4, MARCKS, PLCB4,
RASSF8, NSD3, UBE2H, SLC12A2, SOX4, ERBIN, JAG1, SEC61A2, CLASP2, SCRN1, BASP1, RSF1, KCTD3, BOD1L1, DENND5B, NF1, KMT5B, GABBR1, ZNF518B, RNF38, IGSF3, CDK17, SENP6, UST, CUL4B,
MTURN, CSRNP2, RNF144A, NECTIN3, MAGI3, SRGAP2C, HECW2, ARHGAP5, ARHGAP21, ZNF711, MBOAT2, PGAP1, KLF7, MED13L, LIMCH1, NCKAP5, ZNF608, TNKS, RORA, ANKIB1, REV3L, RFX3, RABGAP1, WDR47, ZNF558,
SLC25A36, NEDD1, FERMT2, APP, CHD3, NAV2, LRRC4C, DACH1, LRCH2, ARGLU1, LRFN5, ZNF292, NBEA, FER, MCC, EPC2, PPP4R3A, LRRC1, KIF1B, SLC37A3, RCN1, DNAJC6, NAV1, RNF150, ZDHHC17,
PCDH17, SLC1A2, PKN2, MN1, GPR161, ZFP28, DACT1, GNG4, ZKSCAN2, KAT6B, SMAD4, MAGI2, IPMK, TJP1, ZFTA, TMEM47, PIK3CA, TOX3, ZNF532, SMC5, LRP1B, RDX, EPHA5, SIN3A, LRP6,
LRIG1, FAM171B, ZMYM2, ZNF300, MPRIP, KIT, AFDN, GLI3, CRACD, TRIM36, FXR1, ABHD17C, LIPG, CSRP2, ROBO1, LIFR, RSRC2, KATNAL1, OBSCN, NR3C2, FZD3, KIAA1958, DHX40, CACHD1, ERC1,
NIPA1, JMY, CEP97, WNK3, CCNG2, TIA1, INSYN2A, CADM2, CASK, TP53BP1, GAREM1, YES1, KDM5B, VASH2, ADAM22, EPHA4, HACE1, GSK3B, SMARCA1, PPP1R9A, PEG3, ZDBF2, FNBP1L, EIF4ENIF1, ATP8A1,
ASXL3, PPP4R2, FOXO3, LRRTM2, KSR1, PREX2, ZEB1, CLVS2, SMC3, NTRK2, PLCB1, ERBB4, SLC4A10, FAT3, UNC5D, KDM3A, AXIN2, LRP2, HNRNPA0, TMEFF1, NEGR1, ARMH4, PRKCE, MDGA1, SCHIP1,
PCDHA6, TNFAIP1, FIGN, TMEM178B, LCA5, YPEL1, ZFHX4, MPDZ, ARHGAP32, MACO1, HNRNPH1, VEGFA, PARD3, ZNF160, CPEB3, MSL1, CEP290, NXN, TMOD2, SOX9, AKAP9, RAB22A, SCN3A, CH17-258A22.4, ZIC3
